Relations of Homo sapiens TATDN3 in curated interaction databases, through Pathway Commons

TATDN3 interacts with ARFGEF1 (BioGRID) [PMID 35271311]; CEP43 (IntAct/BioGRID) [PMID 26496610]; HNRNPL (BioGRID) [PMID 28611215]; HSPA2 (BioGRID) [PMID 35271311]; MRPS14 (BioGRID) [PMID 33961781]; MSH6 (BioGRID) [PMID 35271311]; RAD50 (BioGRID) [PMID 35271311].